Organism: Escherichia coli K-12
Source: Gene Ontology annotations
Aspect: biological process
Evidence codes: IBA biological aspect of ancestor; IDA direct assay; IEA electronic annotation; IGI genetic interaction

Genes annotated directly (5):
- dcuA: acts upstream of or within, IDA PMID:7961398; IDA PMID:8020497 | involved in, IEA; IBA
- dcuC: acts upstream of or within, IGI with dcuA, dcuB PMID:8955408 | involved in, IEA; IBA
- dcuB: acts upstream of or within, IDA PMID:7961398; IDA PMID:8955408 | involved in, IEA; IBA
- yiaM (2,3-diketo-L-gulonate:Na(+) symporter - membrane subunit): involved in, IBA
- dcuD (putative transporter DcuD): involved in, IEA; IBA

Further genes annotated to more specific terms (10):
- dauA
- dctA (C4 dicarboxylate/orotate:H(+) symporter)
- gltI (glutamate/aspartate ABC transporter periplasmic binding protein)
- gltJ (glutamate/aspartate ABC transporter membrane subunit GltJ)
- gltK (glutamate/aspartate ABC transporter membrane subunit GltK)
- gltL (glutamate/aspartate ABC transporter ATP binding subunit)
- satP (acetate/succinate:H(+) symporter)
- ttdT (L-tartrate:succinate antiporter)
- yjjB (putative succinate exporter YjjB)
- yjjP (putative succinate exporter YjjP)

GO term: C4-dicarboxylate transport
The directed movement of a C4-dicarboxylate into, out of or within a cell, or between cells, by means of some agent such as a transporter or pore. A C4-dicarboxylate is the anion of a dicarboxylic acid that contains four carbon atoms.
Identifier: GO:0015740
Parent terms: is a dicarboxylic acid transport
Child terms with annotated genes: fumarate transport (5); malate transport (1); succinate transport (9); tartrate transmembrane transport (1); aspartate transmembrane transport (7)
